Set: IV (part 1 of 2)
Species: Homo sapiens
Database: Harmonizome dataset Allen Brain Atlas Adult Human Brain Tissue Gene Expression Profiles
Set type: tissue
Association: gene-tissue associations by differential expression of gene across tissues
Measurement: gene expression by microarray

High expression (2843):
KLC3 CXCR2P1 SMPDL3B FSD2 COG3 ZSCAN22 RXFP4 SSPOP ZNF835 PRSS33 XAGE3 CCNQP1 PCSK9 SLC46A2 SCNN1G ATP8B2 LOC649305 ZNF79 ABHD14B VHRT LGALS12 JAML AARS2 KRT24 ZSCAN10
MYL4 DGKD LINC00900 NAXD WHAMM ZKSCAN7 PLEKHG6 SLC19A2 PARL KLHL30 SLC9A8 GIPC3 OPN1LW RNF183 PGLYRP2 TUBE1 CPLX4 AREL1 OR8H3 ESPNL CAPN14 CNTN6 DYNAP OR6N1 HCG4
KRTAP10-7 FCRL6 POLR2D TSGA13 PGCKA1 KAZN SCX CTSE IFNE HFM1 HPX KLHL31 CAPN5 STK17B MIRLET7BHG RSL1D1 LYSET FAM117A GRIA4 SRRM3 DPEP1 ICMT VSIG8 LINC00615 CLEC4M
COMMD5 NAAA TTBK1 ECHDC2 HDHD5-AS1 ETV2 LACTBL1 PSMB11 KRTAP21-2 TTK PARP16 TNFSF9 GLI1 LIN9 STAC3 LOC100288798 SLC9A3-OT1 COLQ ZAR1L TGM7 SLIRP-OT1 TRIM52 HTR5A LOC440461 DNAH11
MAN1B1 GUCA2B MICA RIPK3 B4GALT4 TCF15 MAF SLC35E4 SYNDIG1 CLCNKA CRHR1 OR51G2 DPH7 NACA2 LIN7A KDF1 CCT4 MAP3K9 CWC22 INTS4P1 TMSB15A ZNF354C GBGT1 MAP3K21 CPN2
LOC439933 ZKSCAN4 INTS4P2 TMEM51 DFFB PHETA1 PDSS1 MEX3A KLHL28 GARNL3 METTL24 VEGFD LIMA1 USH1G MLXIPL PPP1R17 LOC100128239 CCDC59 BARHL1 KCND2 TMEM61 NRK NUP35 LOC731157 ENO3
NAT8B DENND5B KDM2B FADS6 TSPAN1 CD164L2 BANK1 CCDC85C BBC3 FPR2 KRTAP20-2 C11orf68 SPTBN5 KLK3 C10orf95 KCTD14 ZNF784 RFX7 ESYT3 PRIM1 BEST3 TRIM62 ODF4 B3GALNT2 IBSP
KRTAP10-3 FFAR3 FAM180A ADAMDEC1 ZNF251 FGF20 CNPY4 TMCO2 SERTAD3 ARHGEF10L GSE1 COL21A1 TDG LOC100130700 ZNF57 SAMD10 CA4 NFX1 DDX50 RAB43 CHAD RNFT1 FAM110B BUB1B CELA2B
H4C14 MFSD6L PSD3 MRGPRF ZNF90 LOC100288367 DDX31 AQP7 PHOX2A SPAM1 SAC3D1 SLC25A27 CCNG2 NCR3 INIP PUS3 ZFYVE28 RAG1 OMP EXOSC10 AP1G2 RAB33B BDKRB1 LAMC2 CAPN10
SLX4 LOC100506282 ATP8B4 CYP2A13 H1-3 TAS2R31 TBC1D31 DCAF10 MYEF2 INE1 GCK CLP1 ZNF525 RBMXL1 HSD11B2 SLC27A2 AMDHD1 SPPL2B TSNARE1 CROCCP3 SND1-IT1 LOC100129478 TRIM4 CD209 ATP6V1G2
TRAF2 SYCN GLIS1 MREG CA8 ZNF77 AKAIN1 ATP2A3 PSG3 CHRD LINC01205 ZNF83 ZNF620 ESRP2 GTF3C4 FIMP1 CFAP298 CASP12 IRGC ZNF446 IGLL3P GALNT12 TMEM109 ZNF773 SIGMAR1
LOC401010 ZDHHC7 IL17RC KRTAP12-2 SUGT1P3 GRXCR2 TCF7L1 OPN1SW MARK3 CDH24 ZNF496 ZNF12 MKRN2 TPT1-AS1 ZNF30 RNF215 SURF6 ARHGEF33 DOT1L ZSWIM9 PIP5KL1 SLC9A5 LRCH3 PRR11 TPCN2
HSD17B11 PRG3 CHRNE ZNF576 BIVM TTTY6B TSPO2 SLC45A1 KIAA1586 TNF VN1R1 GNG13 TSHZ1 MIS18A DUS1L CA10 C11orf52 WIPI1 PMS1 GPR83 MATCAP2 OR2T1 CBR3 BDKRB2 ZP1
EZHIP DUSP10 HSD17B13 SPACA6 C5orf46 TRAPPC2 TCEANC UNC50 SFTPA1 TBC1D9 CKMT1B DCUN1D2 ATP4A LOC284926 PHF20 ZNF140 ZCCHC4 LOC100132644 MNS1 ANGPTL7 YEATS2 UQCC4 MCM8 ARMS2 SULT1A2
MGARP UGT2B15 C4BPB ALX3 SPATA7 RSKR MASP2 SNHG29 ZNF287 OR13A1 CDKN2C RPP14 ROR1 LRRC47 CKMT1A PHC2 LMAN2L CRTAM POLR2H DRICH1 CLUH CSDC2 ELOVL3 OTOP3 LUC7L3
ESPN MPZL3 ORAI2 LINC00029 RSRC2 LINC01341 MAB21L4 MBL1P ELP6 GABRA6 CD70 KDM4B COLEC11 TPRKB THPO PAXIP1-DT EPHB1 SEC24A SLC10A2 ZNF14 ZHX3 ELL3 KNG1 HYLS1 ILDR1
DBIL5P MICAL2 ADAT2 KRTAP10-1 PLVAP ATN1 CYB5A ANKS6 LRIT2 TBC1D3P5 TTC31 NGFR ATP23 PLA2R1 RPS4X SUFU PRH1 BLOC1S4 SLC26A6 LOC100129104 ANKRD49 SCLT1 BMS1P20 ZDHHC2 PATJ
MYRFL TP53TG3 GPR180 SNAI2 SH2B2 RECQL4 MMP9 PIK3R3 VWA5B1 ALKBH4 FLT3 RAD51AP2 TEX30 KLHL34 ALS2CL BRPF1 ZAN CBS INTS8 MSRA ABHD18 CENATAC VIT KHDC4 SRFBP1
AGAP9 CTDSPL2 TFB2M LXN CCDC18 BCAT2 PTEN IGF2BP2 PSMD6 NUP205 COQ3 YRDC CNOT2 ZNF561 ZNF550 SLC29A2 TBC1D3F MINDY2 SYF2 ERVW-1 CEP76 ANKRD18B LRTM3 FGF5 UPF3B
TAS2R14 HGFAC TCP10L KRTAP6-2 CCDC73 ALKBH3 PXN MXD4 PRCD EEF1AKMT3 LOC441722 LCE2C METTL4 MSX2P1 TRIM67 TMPRSS9 CPSF4 SUZ12 ZNF160 CCDC134 ACSBG2 PIWIL4 CNNM3 LOC729732 GOLGA8A
ABHD6 PRAC1 SMYD4 XYLB MACROH2A2 PRKAB2 PCGF2 FAM184A PPP1CC POLE3 C1QTNF2 PLEKHH3 KLK8 STAG3L1 NOA1 LCN8 SPSB2 MIR4453HG CTCF HPCAL1 ZNF696 SUV39H2 RALGAPA2 LRRC37A16P SFPQ
LRRC37A4P MEG3 TONSL CHRNA6 HDAC8 INO80D H3C11 SLC4A5 TRIM9 SCNN1D IGHMBP2 RFESD LOC554206 VCAN RAB3IP ZNF789 NAE1 COQ9 IP6K2 GTF2F1 RNF103 ATF6B HMCES RPL12 KANSL1
AMH TRIM55 TTC21B ERP44 MCM6 RFC4 APRG1 RPUSD2 SGCA PDZK1 LOC284837 GOLGA6C MACO1 CDON ENPP3 EDEM2 LOC391322 TCF19 NACA SLC41A3 MIR124-1HG HOMER3 HNRNPA1L2 DISP2 KCNK10
FANCE ZNF354B ANKRD23 ARVCF ZNF625 TPR MEN1 PCGF3 SEC61A1 SPINT3 JMJD1C ADAM22 CAMK2N2 MTERF2 SLC37A1 ABHD16A WASF3 STPG4 YEATS4 MBTPS1 CDH22 LOC114224 RNF222 SCUBE2 CDC23
PAX5 ANKRD28 METTL13 NTM RADIL PDLIM1 GFPT2 SMG1P1 DHRS13 TMEM178A GRM1 KIAA0087 COQ10A OR7G2 LINC02078 C9orf153 SEC31B LONRF3 ZSCAN26 MRPS31 INSM1 NRG2 FABP7 C8orf58 GMEB1
CROCCP2 HMGN3 SEBOX ARAP3 LOC643085 MAIP1 KHK RRN3P3 EYA3 CASP6 POLE TIMM9 ST20-AS1 MRAP2 ANKRD36B LSMEM1 RBP5 ZNF468 RAPGEF6 BLMH ITPRIPL1 ZNF521 KIF25 ITFG2 FAM220A
CTBP2P5 BIRC5 AKT1 PPM1H IRS1 C3orf18 RASGEF1C SLC22A20P ARHGAP4 SKI SPAG5 ZFC3H1 LRCH1 TEKT4 SLC25A41 ADAMTS2 DNAJC3-DT CLUHP3 HFE IFFO2 ZNF738 EPM2AIP1 TRIP13 TRAPPC11 LOC441204
WHAMMP3 PLCXD3 LOC100286946 XKR8 ZNF547 CDAN1 PGM1 ZNF680 ST6GALNAC4 ZNF879 LOC441728 PSPN HDAC3 TOB2 AS3MT PNISR MICU3 ZNF552 OIP5-AS1 LRRC38 ELP1 SFRP1 EN2 AGAP4 KRTAP5-6
GON4L CLHC1 ZNF709 CCT2 HIRA LINC01003 BCL7A ZNF266 PLK5 ZNF154 GALNT7 KRT10 MRNIP APMAP MAPKBP1 ASXL2 NUP88 KDM8 ICMT-DT STXBP5L CACNG2 AGAP11 NINL HEATR3 EPB41L4A-AS1
LOC100131471 RIC3 ZNF91 GRID2 LOC646870 ZNF200 ANKRD39 ZNF493 IL11 MAPK9 CNPY1 RPL14 LOC100134173 DNMBP DDX46 KRT33B C6orf141 KCTD6 BEND7 CRIP3 NR3C1 GIN1 LPCAT4 ASGR1 PAX2
COQ4 REV1 EXO5 ANKRD12 PCOLCE MTFMT BRCC3 BEND3P3 NPIPB15 GNB3 CRAMP1 TSEN2 TCL1A IGSF9B DGKE MCU SLC35F3 LOC171391 RGPD1 PIWIL2 ZCCHC9 GALNT9 ATL2 TAS2R43 ZBTB35
RETN SBK1 CASP3 NEMF ANK1 GUSB TNFRSF25 MC1R HP1BP3 LOC100133315 SMTN MAU2 U2SURP ADAM9 SSH1 GPR137C PTPN2 RAD52 LGALSL PTGER1 PRIM2 CCDC93 RPIA DGAT1 HACL1
ZSWIM5 DIS3 CLK2 P4HB INTS11 SLC25A53 LHX1 ZNF282 PELI2 FASTKD5 TRIM65 TIMP4 ZNF34 EIF2S3 PARD6A INTS10 SRRT TERF1 PAPOLB PIAS4 SCML2 AQR DEDD TOP3A FAM241B
CHN2 RIC1 SUSD6 PLK4 ZNF419 CES2 RHBG PABPN1L CCDC110 TRIM32 TRIM3 GPBP1 ALOX5 IQSEC3 ZNG1E C3orf62 CGRRF1 IGDCC3 CADPS2 LINC01565 MSGN1 H3-3A RGS11 SUMO2 NBPF11
ZNF816 PLD5 PRSS30P U2AF1 CLCN2 USP49 CD14 ST20 DHX9 AMY2A CTRL RDH13 RPL13P5 CBFA2T3 SLC16A13 H3C15 PLAGL2 TLR9 ZNF230 ASPSCR1 RFC3 BAG5 RDM1 APOO RPS3A
EIF3E KNSTRN FUT1 XRN2 LHFPL6 FZD10-AS1 MACROH2A1 LOC100130100 TNRC18 PPWD1 BAHCC1 NT5C1A KCNJ12 SIRT1 CAMK4 XIST LOC728175 TFAM GIT2 SMARCB1 UNC45A NEU1 JADE1 NXT1 DACT1
ZC3H6 ABCG4 GEMIN4 LGR4 LZTS3 RINT1 SCAF4 TRMT1L RMND5A RPL7 ZNF292 ARFGAP3 SLC35G4 ADAMTS18 ZNF638 SHPRH ZNF524 HKDC1 H2BW2 UPP1 LOC100133131 DNMT3B CASP8AP2 PAK5 ATRIP
LOC90834 IMMP1L LAT ZC3H8 ZBED8 MTERF4 LIN7C MGA TIA1 MED23 KDM6B BRAT1 ISG20L2 C20orf203 ZBED5 FAM13A SNRPN NXF1 MARS2 IL17RE EFCAB7 TSC22D3 ACAP1 ZNF792 FKBP3
FLJ42627 SEC14L1 ZNF182 SNHG1 TBC1D22B ENO2 TOR2A KRTAP5-3 KHDRBS1 WDCP HNRNPA1P35 NBPF15 PLGLB2 UBN1 SYNE4 ZC3H12A CXXC5 HAUS3 DCP2 EIF1AX MOGAT2 WRAP73 NOD2 COQ10B P3H1
ATP7B ZNF692 WHR1 TMSB15B LYPLA1 ZBTB38 SPDYE2B P2RX4 CNEP1R1 LTBP3 GGA1 FANCG TTC17 ABT1 BFAR CCNL2 CYAT1 ZNF219 SRSF10 CGGBP1 ANKK1 GNPNAT1 ZNF416 HINFP DGKG
C2orf42 SGCZ MIR31HG GJA5 OSBPL2 EIF3D TIMM23 DEPDC1 STAT2 INPP5J STAM IL15 SYT14 CASQ2 TXNDC11 HACD1 LOC100132705 ARHGAP9 FAM156A SUPV3L1 RBM27 CARMIL1 SAV1 LOC150776 MPP7
RSAD1 KBTBD4 POLQ LOC730268 ZNF630 SYCP1 TDP2 SEPTIN7P9 MLXIP KASH5 SULT1A4 SLC1A6 HGC6.3 POLR3F FOXD3 SRGAP2C HEATR6 HDAC10 MAP3K4 SMC3 ZNF256 CDK16 SH3BP5 OSGEPL1 PPARGC1B
ZNF596 NUP85 PLEKHO1 LTA4H PCBP3 ZNF345 ARHGAP29 CLK4 KRT4 LRWD1 LOC100131289 SULT2B1 H3Y1 ZIC2 SNHG7 SEMA6C LPCAT3 LUC7L2 POM121L1P PCP2 ZNF830 LOC646127 CCR9 STK11IP LOC442572
CCSER1 NAB1 PIGS PCDHGB3 SKOR1 SS18L1 DCAF13P3 ALG10B C5orf24 CERKL NUP210 TRMT9B CDK12 ARMC8 MED18 PDE3B IGBP1 BTBD3 H2BW4P ZNF337 PRORSD1P SNRPA1 GCC1 TNK1 PRR35
TFAP2A ZNF417 PTPN18 TLE2 PTK7 ENPP1 BSDC1 DDX27 KDM4C POPDC2 P3H3 LIF RALGDS RNF144A AP5B1 ANAPC16 TAS2R30 C1orf35 BCL2A1 EIF3A TBC1D23 MKNK2 CCNI ZNF440 VARS2
DEK SRSF11 BANP METTL3 FAM76B METTL27 HOXD9 C17orf58 SECTM1 OR10H1 RBFA MLLT10 RPL8 C18ORF21 XRRA1 NKX2-1 CCDC144NL MINAR1 MPV17L MDGA1 THOC3 ULK3 PLPP6 SLC2A14 ASTE1
CTDSP1 AOC2 COL7A1 RAB37 SNX15 IQSEC3P3 PCDHA9 ARNT ANP32A-IT1 P3H4 AMMECR1L NHERF1 TIGD3 THOC5 COMMD2 UNC5B ZFP91 NEUROD1 MED17 PREB DNAJC17 ZNF148 CAMSAP1 APPL1 NSFP1
ANP32E FTSJ1 WDR25 TSC1 ACY1 C11orf58 EOMES ABCC10 KRTAP4-5 AMY1B SLC26A10P PRKRIP1 POLDIP3 KAT7 LCAT ZNF124 ZNF844 ZIM2 AFG2B GPAT4 LOC220729 HROB ZNF563 SLC39A13 KLF11
PKLR ZNF627 SS18L2 SMARCD2 TLCD4 LOC729887 KIR3DL3 CORO2A MAP3K3 KCNK9 IDI2 ZNF740 HNRNPA1P12 PDC METTL22 NHEJ1 TUBA3C ZNF551 PIGZ SUN1 AMT BARHL2 SIRAL2 NGLY1 PLCH2
PDRG1 XRN1 TSPAN9 SNRNP48 ZFAND2B SH3BP1 EML5 CCT7 PBOV1 HEXIM2 SLC25A43 TSTD2 ZNF823 NKTR PDIK1L LOC256374 IPO9 REC8 RUMY4 MCM3AP-AS1 PPP1R15B EGFL8 DOK7 ST7-OT3 LOC338667
ICE2 MRPS5 PCK2 LSM6 BDH1 FAM131C HEATR4 NHLH2 SYNGR1 TEFM NSMAF STH SH3GL2 METTL25 PRPF6 UTP18 LOC100130285 PURG TGM1 FBXO27 PRRC1 RFXAP RBM4 PPP2R2D REPIN1
LGALS13 MANBA IFNA16 ZNF491 C18orf15 KCNAB3 SOX4 RPS6KL1 SLC22A14 H2BC18 FANCM CDC7 LOC440311 RAF1 MCM2 RNF148 SIRT4 CCAR1 PCDHA1 CPT1B ECI1 C2CD5 VWC2 ZNF32 ZNF137P
PPM1D FAM226A CHD1 MYMK PPT2 AP4B1 ZBTB10 NUCLEOLIN INPP5A HLA-DPB2 RBL1 WDR91 TRRAP SLC2A11 NIPAL3 LOC100129138 NRIP1 VPS54 BNIPL TMEM145 TAFAZZIN THAP7-AS1 SNRK C1orf220 CLMP
PCDHA5 MBLAC2 SHROOM3 MFSD2B CPSF1 PRPF38B RBM4B CFAP299 RPL9 SPOP BCORL1 FZD7 NME6 PIGH CACNB4 MTA1 TIAM1 PDCD2 TRIM74 ACBD6 USP27X-DT AFMID DOP1B NYNRIN PECR
LEAP2 FNBP4 ZSWIM1 PAN3 ADAMTS5 TMEM237 NEUROG2 PDK2 CEP68 SLC22A31 SECISBP2 CALML4 TARDBP SFT2D3 HSD17B1 TXNL4B KCNC1 RPUSD3 CYB561D1 ZNF461 IL11RA TPCN1 PCM1 IQCN NPIPB5
SRSF1 PPAN-P2RY11 CTAGE10P MTG2 TRIM46 TNFRSF6B ANKRA2 HNRNPDL ARSG TNRC6C IRF2BP1 SLC6A7 POLH DGCR5 KCNK1 HELQ ALDH1A1 ZNF774 ZNF202 ZNF670 ZNF335 ZNF543 ERCC4 CEP85L MGAT1
SLC26A1 PRIMPOL DSCC1 PISD ADAM11 PTGR3 PLEKHG5 TMEM161B PCNA ARID3B SHARPIN SVBP NFRKB NRXN2 SETD1A LOC100129917 COL6A1 TDRD6 UPF3A SNHG17 CCDC144A TSEN54 EZH2 ORM1 HNRNPH1
SLC15A4 SLC71A3P NKIRAS2 PKN1 RAB26 GSTA4 ZNF500 USP1 LCOR ZBED4 IQCC ZNF410 ACO1 DDX11 KRTAP1-4 DDX55 CFP GFRA3 MAML1 HS3ST1 BGLAP AFTPH SPATA9 GTPBP1 TUB
CDYL2 CYP1A2 FRMD6 FBXL5 PURB HCG27 FAAP100 KIF2C LOXL2 CHST4 DEPDC5 TXNRD2 PHIP PHTF1 ZBTB18 MBTD1 TIGD6 RBM5 S100A7 TRANK1 NUP62 ARID3A KIF18B ZIC3 HNRNPM
BICRAL FXR2 TMEM253 ZNF133 NRXN3 INO80 ABCA7 DPF3 NFATC2IP RBM7 SDHA LOC151174 KRABD1 MTF2 XRCC1 H3C1 IGLL1 RBM41 TENT4B CIDEB CALB1 LEO1 MYT1 LYSMD3 SETD6
PGM2 PAPPA2 COQ8A ZNF528 RNF112 RBFOX3 SLC25A42 NUP160 ZNF329 ZNF747 KLHL3 LYST EIF3L ZFX MTMR14 CHD2 VPS26A COG7 LOC645752 CCNL1 ATF1 CATSPER2P1 CDC25B CNNM4 FSAF1
RPL23AP32 PRSS22 H3-3B CCDC148 ZCCHC8 KMT2E FBXO17 OBI1 CTSF HNRNPH3 CCR3 CCDC57 USP42 SASS6 ZNF519 TMEM120B RBM15 PPARG UCKL1 PTX3 LINC00473 COL13A1 USP44 CNTLN ZNF212
SALL2 THRSP ZNF442 PLGLB1 CELF5 RPAP2 CYP39A1 TENM1 UBAC1 PIP4P2 RBM39 RRAGD MRPL58 BTN2A1 ACTL9 ALKBH1 MAGOHB CAPN15 APOBR FBXO31 GRIN2C PCDHGC4 TRIM11 CLIP1 POLR3C
PPIG C2orf92 NCK2 PI4KB SEMA4C EPHB3 GEMIN2 FANCA PUS7 H3P6 CXXC1 KIF15 NPIPB8 ZIC4 ZNF589 CHTF18 POLG ZNF702P HERC2P4 SMCP CUX1 FUT4 PANX2 COLGALT1 FUT2
ATG4D GGA2 FPGS HYMAI SMG1P5 GPHN PRUNE1 FLJ37201 COL11A2 ATOSA BMP4 LPAR2 DLK2 TAF1C DRAM2 FHIP1A H3C13 ICA1L ZFAND1 HPS4 HOGA1 PAG1 ORM2 MED6 NMRK1
DPY19L2P4 RCE1 EIF4B PDIA2 IDI1 ABLIM3 AVIL JRK RELN NR2C1 LINC00526 CBLN1 GPHRB USP47 GABPB1-IT1 KRT31 NFKBIE CATSPER2 LY6G6C KAT8 EXOSC2 LOC100287525 BRME1 ZFAND4 ZFPM2
RHOT2 LRRC37A3 HNRNPA3 TRIB3 POLR1D PLAC8L1 ZC3H11A GRM6 PCGF6 POMT1 FNDC11 RPS6KB2 SHCBP1 EEF1DP3 TAF2 VAPA PARD6B EXPH5 PLXNB2 CREBZF REL RARS2 NFYC THAP12 ETV1
EXOSC9 PPP6R2 TLCD3B FSCN3 STAG3L2 ZNF782 TEPSIN PCID2 AFAP1L2 GRK5 MCTP1 F2 MROH1 ZBTB8A PRAG1 GNPDA2 LINC00619 NEURL2 PCDHGA2 SELENOO FAM25C FGL2 LOC100133299 TOP1 SAMD14
CNOT6 SPIN3 FAM153B RPL22 ZNF600 CLVS2 NREP TRA2A DND1P2 TRA2B PHYKPL PKIB KIAA1614 ZNF681 FBXL6 CROCC POLR3H CIRBP MICU2 TMEM74 RNF43 EPG5 ALPL GSC2 LOC284825
GTPBP2 WFIKKN1 CTDSP2 ZNF583 LOC100288893 CWF19L2 DUSP5 DCP1A RPL17 PAXIP1 NDUFA10 SPDYE1 DIPK2A SPEN-AS1 TBC1D20 GFOD2 RBAK LDLRAP1 CELF1 RRM2 PTGES2 ELP4 SNHG10 SRCIN1 HARS2
IFFO1 SLC35A3 BCAR1 CDK8 TUT4 SLF1 MAB21L1 RPL26 NOVA1 OR5A2 E4F1 FLCN SLC25A44 TGFB1I1 EZH1 MYO1C FAM106A GRK4 SLC2A8 FLJ42393 TRMT10B PDE9A ZNF17 PVRIG STAG1
SIRT7 TTC33 RBM12 UTP6 TLE5 KMT5B ZNF281 RNF216P1 ATAD3B TOP2B PDLIM3 SPAG1 PER3 SEPHS1P1 ZNF660 NUAK2 ZNF767P ZNF224 TRIP4 ORAI3 KIF20B NEMP1 BBS10 AMELY RUNX1T1
WDR53 BAZ1B POGZ ZNF587 EXOSC8 INTS6 ANAPC10 GGT6 FBXL22 H3C6 TAF4 PPP2R5B RPL15 SCAND2P CCDC120 ZNF142 MAVS PALB2 RNF8 RBM38 RYR1 ZNF134 GKAP1 GINS1 COMMD3
EXOSC7 ELAVL3 PDK1 CPSF6 ZIC1 RACK1 ZNF800 HNRNPA0 NPIPA5 PPHLN1 ZBTB41 TMEM62 PROSER1 CTAG1B ZNF273 KBTBD7 ODF2 HNRNPD TMPO ZNF143 ANP32A USP3 MYNN SMAD4 SRRM4
RPL3 EED PRR15L MCPH1 FAM153A CDR2L MICU1 SMG1 ATAD2B C15orf61 CNOT6L LOC100130357 TUBGCP6 KCNRG COL8A2 COL27A1 FSTL5 ABL2 LIPJ BICD1 NFIA CTNNBIP1 FLYWCH1 LINC00312 PKN2
TNIP3 PCIF1 QRICH1 ZXDB UBXN7 RAB28 ZNF415 RPL36AL ZNF662 DMPK ARID2 LINC01089 KRTCAP3 MUS81 INTS6L PRSS55 CDKN1B CHRNA10 NELFCD PHC1 ELL TLL1 NOL12 SRSF4 EIF2A
CBLB VPS37A DDX56 CLK3 NAA16 SYT12 H3-5 LOC100288315 ADAMTS13 GSDMB HNRNPA3P1 BCL6 ANP32AP1 SNRNP200 VPS29 WTIP MORC2-AS1 TNFRSF18 SLAMF8 ALS2 SOX12 WDR83 STK11 RPL5 PHRF1
H2AC4 NFKB1 MRPL45 GPR174 ABCC5 SHF CEP250 BCL2L15 POGLUT2 H1-10 EPB41 ADRM1 COL4A2 IBA57 AKAP8L MED26 ERRFI1 IQCF2 ZNF136 LOC100287825 ZNF671 OR8H2 MEPCE EEF2K SETD2
CCL27 EEF1G FOXN3 ST8SIA5 RPL3P2 POLG2 CLSTN3 SLC27A3 PTCH2 PCDHB15 DNMT1 SNAPC4 PDLIM2 KRI1 PHOSPHO2 TELO2 MTCL1 PLCG1 CEP192 ZNF280D RNF115 LINS1 CCDC154 NEIL1 C1orf162
CENPT PKMYT1 TCAM1P RPL4 ZDHHC21 TNPO3 EPC1 MIGA2 USP32P2 MSMP SLC7A5P2 NR1D2 PCF11 TRAPPC8 SPOCD1 SLC38A9 COIL ZNRF3 ZNF223 C9orf72 IFNLR1 ZUP1 ACSF2 MED30 FANCC
CHD9 GNPAT FCN3 MED13L RBM26 LURAP1L MEIS1 NOAZFP LGALS3 ATXN2L TIFA SHMT1 TM9SF2 BEND3 RBM10 NOL11 SLC5A5 CREB1 PGC SPACA1 TOE1 SEL1L3 SPSB3 ABHD13 TMEM105
TRIM33 ZSCAN21 ZSCAN16 IPO5P1 MGAT4A NTMT2 LOC157562 ZNF813 SCNM1 MLH1 POLR1H CHD7 LINC01000 ZNF263 AASDH SPRR4 ALAS1 ARHGEF39 LCMT2 DDX39B STRC IDUA SLC36A2 LOC100133091 ITGAE
MALT1 SRGAP3 CDH18 UNKL SMNDC1 NVL NUP54 KTI12 STAG2 LOC202181 GALNT13 UHRF2 ETAA1 CDH15 SLC35A1 ZNF304 ZNF526 NAT9 SLC9D1 KRTAP4-11 NPIPB4 PPIP5K1 CCDC142 PKD1 CHD4
BCL9L SETDB1 NFATC3 DROSHA THAP2 SMN2 LOC100128361 SPRR3 H3-4 CRTC2 RRN3P1 GOSR1 OSGEP ITPR1 CRYGS RNF152 LOC643201 PM20D2 THAP11 STAG3L4 DCAF12 PRDM10 FBXL12 COL19A1 NUP107
CRY1 DNA2 GRAMD1A NXPH3 UPK3A GABRD GLCCI1 NPW INPP5E MORC3 GLE1 RNF146 SMCHD1 ZNF132 LYG1 LOC100289230 UPF1 WDR90 IER3IP1 ZNF644 EP300 CSNK2A3 NOC2L MIER3 ELMO3
HNRNPU BRICD5 CLDN9 CIC NKAIN1 NUP58 RGL2 CAMKK2 FUT9 FGF9 CEP95 TOP6BL ADPRM COX19 CEP78 NSUN5P2 DUSP12 GLCE MBIP GPLD1 HSF4 ZNF433 ZNF333 UCK1 MTBP
RPUSD4 PURA ANKZF1 HELLS RNF111 RTEL1 SPTBN4 SF3B3 NHLRC4 TRIM68 EFCC1 SLC66A1 MARCHF9 RBFOX2 ZNF283 SUN5 POU2F1 ZNF761 GEMIN7 GHSR NCOA6 CBY3 CSTF2 JMJD7 KCNJ3
NBPF1 LOC645937 SLC24A5 COG2 ZNF296 GFOD3P RPS6KB1 PUM2 PAX6 OR1I1 MFAP3 TIMM21 PVR PLCL2 FAM193A SQSTM1 CTBP2P4 PWP1 TBC1D3 MPP4 OPLAH ZBED8L ZIK1 LOC346329 CICP26
RBM14 DAND5 MTHFS PKN3 DDX5 CTDSPL SNRPB UNC13C TMCO6 ING3 MATCAP1 PORCN HAUS5 ZNF473 LIN37 MIER1 MAP3K14 MSL2 USP19 SDF4 PABIR1 XKR6 UIMC1 TCF4 GPR153
NPR2 XIRP1 AMER3 ADAMTS16 SRSF7 CEMIP2 GDPD3 CAPN7 DCLRE1B SART3 ZNF669 NUDCD1 PHACTR4 DNAJB12 DNASE1L2 ZC3H7A LAMB2P1 CCDC22 EEF1AKMT2 DIDO1 LINGO3 ZNF578 FBXO22 LSM14A CD2AP
ERCC5 TP53I11 TBC1D16 ILF3-DT KRT19 YY2 BCCIP COL5A1 DELE1 NOXO1 PTPN20 CSNK1A1 UNC79 LAS1L POLR1E SLC35B3 PCBP2 STX10 GCNT2 CDC34 PCDHA11 HNRNPA1 POU2F2 CABLES2 C16orf86
AFG3L1P SF3A3 TMEM229B GNRH1 GRB7 PRSS27 SLC36A1 NOP14 TMEM163 LRRC37BP1 TENT4A OR2C1 AP1S3 CBX7 BAK1 RABL6 XKR7 CDC26 LOC100128398 ZNF398 HSPA14 DDX47 HOOK1 CUL4A GID8
DPM3 SEPHS1 L2HGDH CCNE1 UNC80 ENTR1 MGAT4B PDCD7 ABTB1 SPEM2 KCND3 CMTM2 GPRC5C CADM3 MROH8 PRPF39 ZNF653 H2AC16 KATNBL1 BRWD3 GPR135 MTMR8 KRT34 TNMD HERPUD2
RPS8 RPS15 MTO1 PPP6R3 ZNF599 LOC648771 AMIGO1 SMC1A KRIT1 FRS3 BLM DEFB4A KLRG1 POLK AKR7A2P1 RPL17P50 C1QTNF3 GBA2 TYK2 GADD45G PRSS1 TMUB2 RASSF7 CHFR SNHG12
YTHDF1 FUS KHNYN MIIP RNPEPL1 ZRANB2 BAZ2B CWC25 HORMAD2 CHAF1B HDDC2 TTI2 MDC1 TRDMT1 ZFP2 RSPO1 C19orf73 AGL IFRD2 IGSF21 USP4 PHKG1 KLF13 GTF2A1 KMT5C
SLTM ERCC3 DND1P1 MTRF1 ZNF74 PILRB MTPAP STK31 ST3GAL2 JAGN1 MAP2K3 ANK3 UNCX LYN CUL3 ARMC7 ABCD2 ZNF76 PHF20L1 C2orf68 PLCB4 LOC493754 TRIR TGS1 NPIPA3
TMEM25 LINC01560 OLFML1 PCDHGB6 ZNF347 TNRC6B CPAP MYCBPAP PPCDC CEP131 TMED3 NUP42 APAF1 RAB27A FRMD8 FRY ST7-AS1 MAN2C1 TSTD3P SMPDL3A PPFIA4 FAT2 PIGV TTC7B H1-2
EIF3LP3 DAB2IP NAB2 SRPK3 LOC730183 CECR2 SNRNP35 BDP1 GRIK2 RNASEH2A MPHOSPH9 ABCD4 HEXD NKAPD1 SDHAP1 RPL21P44 BHLHE22 NSUN5P1 KHDC3L SMIM20 GPR171 TTF1 CMTM7 ELF2 COQ8B
CARD17P OVCA2 RUFY2 SH2D6 STARD5 ZFAS1 ZNF222 ZNF302 CALN1 ZNF274 IL16 DEDD2 LINC02210 ZNF564 FDXR PYGB SYCP3 HNRNPA1P60 ITGA2B SCGN CTBP2 ALDOC SMPD4 DENND4A NHLRC2
ZNF699 CDIPT BTNL2 MGC70870 WSCD2 ZIC5 UBE2C RAD21 ZNF562 AGBL3 ZBTB34 NDP GTF3C5 MRPL39 SPATA20 ZNF677 UGCG NOP53 RC3H1 FAM167B SSU72 VIPAS39 UAP1 LOC100133920 KPNA5
FGF17 CARNMT1 LOC440180 ILF3 COG4 POLD1 GYS1 DMC1 EEF1D CHTOP ZNF121 KRT39 ZNF44 PDE7A SARM1 TARS1 TPTE2P6 GCOM1 SNX25 LOC100130987 PRRT2 RYK ZFTRAF1 PUDP NFYC-AS1
ANKRD36C ALG2 VPS45 ZFYVE26 DHX16 DRAP1 CARMIL3 TRIM72 PPIEL RIPPLY2 NANOG RNPEP EPS8L2 ACKR1 ZNF28 TOPORS ABCA10 TEX101 MTDH GCN1 ALG10 YTHDC1 RAD23B ZNF821 SLC13A4
MPP3 NRIP2 MGC27382 TRIM13 RXRB RCAN3 ZXDC REPS1 RPS11 PPIL2 POLB RPL13 MCM3AP CT47B1 ZNF880 DCAF15 DONSON RAD54L2 POP1 XPA GATAD2B PGAM2 GRM4 RARS1 MCF2L
SRSF3 PARGP1 PIAS3 AOX1 ST18 PRR14 CALHM1 USP15 RPL34 ARL17A CD46 LOC649294 DBP ING2 TRIM17 GOLGA4 AKAP9 MTCL2 CNBP SETX DVL2 OBSL1 SMC5 H3C3 LBX2-AS1
PPFIA1 YJU2 PHC3 SPHAR PMS2P10 DENND4C ZCCHC14 HOXC11 ARRDC3 ZNF546 ZNF418 SLC16A9 STK26 ZNF556 MTSS1 ZNF780A MUC5AC PPP4R3B CLK2P1 PQBP1 NRDE2 TFAMP1 DESI2 ZFP82 WFDC1
PIDD1 PHF2 BRIX1 SMYD3 TMEM39A MCMBP SLAIN2 SPTB CCT8 CCNJL TMEM81 LOC285074 WAC P2RY11 ARHGEF40 FAM222A-AS1 TPTE2P1 SZT2 ZNF23 USP21 SSTR5 KDM4D KIN BPTF INPP5B
